Organism: Mus musculus
Source: MSigDB 2026.2.Mm, Mammalian Phenotype Ontology

Members (7):
- Apc (APC, WNT signaling pathway regulator)
- Axin1 (axin 1)
- Epha2 (Eph receptor A2)
- Gdf3 (growth differentiation factor 3)
- Ldb1 (LIM domain binding 1)
- T (brachyury, T-box transcription factor T)
- Zic3 (zinc finger protein of the cerebellum 3)

Gene set: MP_SPLIT_NOTOCHORD
the appearance of an abnormal division in the axial fibrocellular cord in embryos around which develops the vertebral primordia
Exact source: MP:0004713
